HABP2 (Homo sapiens): relations recorded in curated interaction databases

HABP2 interacts with COL4A1 (HPRD) [PMID 1724753]; COL4A2 (HPRD) [PMID 1724753]; COL4A3 (HPRD) [PMID 1724753]; COL4A4 (HPRD) [PMID 1724753]; COL4A5 (HPRD) [PMID 1724753]; COL4A6 (HPRD) [PMID 1724753]; HNF1A (BIND) [PMID 14988562]; KNG1 (HPRD) [PMID 12452440]; MYCN (BioGRID) [PMID 35013218]; ONECUT1 (BIND) [PMID 14988562]; PARP2 (IntAct) [PMID 21812934]; RAC1 (BioGRID) [PMID 35831314]; SERPINB5 (BioGRID) [PMID 35831314]; TANK (IntAct/BioGRID) [PMID 30561431]; TNFAIP3 (IntAct/BioGRID) [PMID 30561431].